Organism: Homo sapiens
Source: Human Phenotype Ontology gene annotations

Genes with this phenotype in their diseases (10):
- ABCC6 (ATP binding cassette subfamily C member 6): Pseudoxanthoma elasticum (ORPHA:758, very frequent); pseudoxanthoma elasticum (OMIM:177850); autosomal recessive inherited pseudoxanthoma elasticum (OMIM:264800, 38/40); 1 more
- ENPP1 (ectonucleotide pyrophosphatase/phosphodiesterase 1): Pseudoxanthoma elasticum (ORPHA:758, very frequent); Generalized arterial calcification of infancy (ORPHA:51608, very rare)
- GALNT3 (polypeptide N-acetylgalactosaminyltransferase 3): tumoral calcinosis, hyperphosphatemic, familial, 1 (OMIM:211900)
- GGCX (gamma-glutamyl carboxylase): body skin hyperlaxity due to vitamin K-dependent coagulation factor deficiency (OMIM:610842, 1/5); Hereditary combined deficiency of vitamin K-dependent clotting factors (ORPHA:98434, occasional); Body skin hyperlaxity due to vitamin K-dependent coagulation factor deficiency (ORPHA:91135, frequent)
- PIK3CA (phosphatidylinositol-4,5-bisphosphate 3-kinase catalytic subunit alpha): Cowden syndrome 5 (OMIM:615108)
- PTEN (phosphatase and tensin homolog): Cowden syndrome 1 (OMIM:158350)
- TNFRSF11B (TNF receptor superfamily member 11b): juvenile Paget disease (OMIM:239000)
- VKORC1 (vitamin K epoxide reductase complex subunit 1): Hereditary combined deficiency of vitamin K-dependent clotting factors (ORPHA:98434, occasional)
- XYLT1 (xylosyltransferase 1): autosomal recessive inherited pseudoxanthoma elasticum (OMIM:264800, 38/40)
- XYLT2 (xylosyltransferase 2): autosomal recessive inherited pseudoxanthoma elasticum (OMIM:264800, 38/40)

Phenotype: Angioid streaks
Irregular lines in the outer retina and Bruch membrane that are typically configured in a radiating fashion and emanate from the optic disc. Angioid streaks are crack-like dehiscences in abnormally thickened and calcified Bruch membrane, resulting in atrophy of the overlying retinal pigment epithelium. They may be associated with a number of endocrine, metabolic, and connective tissue abnormalities but can be idiopathic. They can be associated with neovascular complexes (choroid).
Identifier: HP:0001102
Synonyms: Angioid streaks of the fundus; Angioid streaks of the retina; Angioid streaks, retina; Knapp streaks; Laquer cracks of the retina
Parent terms: is a Abnormal retinal morphology
